Gene list: TG(18:3(9Z,12Z,15Z)/22:5(4Z,7Z,10Z,13Z,16Z)/20:4(8Z,11Z,14Z,17Z))
Species: Homo sapiens
Database: Harmonizome dataset HMDB Metabolites of Enzymes
Link: http://www.hmdb.ca/metabolites/HMDB55304
Set type: metabolite
Association: protein-metabolite associations by manual literature curation
Measurement: association by literature curation

Genes (34):
- PNLIPRP1 (pancreatic lipase related protein 1)
- CD36 (CD36 molecule (CD36 blood group))
- CES1 (carboxylesterase 1)
- PNLIP (pancreatic lipase)
- MOGAT2 (monoacylglycerol O-acyltransferase 2)
- PNPLA4 (patatin like domain 4, phospholipase and triacylglycerol lipase)
- MOGAT1 (monoacylglycerol O-acyltransferase 1)
- MGLL (monoglyceride lipase)
- DGAT1 (diacylglycerol O-acyltransferase 1)
- LPL (lipoprotein lipase)
- DGAT2 (diacylglycerol O-acyltransferase 2)
- CEL (carboxyl ester lipase)
- SLC27A1 (solute carrier family 27 member 1)
- MOGAT3 (monoacylglycerol O-acyltransferase 3)
- PNPLA3 (patatin like domain 3, 1-acylglycerol-3-phosphate O-acyltransferase)
- PNLIPRP2 (pancreatic lipase related protein 2 (gene/pseudogene))
- LIPC (lipase C, hepatic type)
- CETP (cholesteryl ester transfer protein)
- APOE (apolipoprotein E)
- P4HB (prolyl 4-hydroxylase subunit beta)
- APOC3 (apolipoprotein C3)
- LIPF (lipase F, gastric type)
- CPT2 (carnitine palmitoyltransferase 2)
- LIPA (lipase A, lysosomal acid type)
- APOA5 (apolipoprotein A5)
- CPT1B (carnitine palmitoyltransferase 1B)
- APOA1 (apolipoprotein A1)
- APOA4 (apolipoprotein A4)
- MTTP (microsomal triglyceride transfer protein)
- LIPG (lipase G, endothelial type)
- APOB (apolipoprotein B)
- LIPE (lipase E, hormone sensitive type)
- CPT1A (carnitine palmitoyltransferase 1A)
- PLB1 (phospholipase B1)
